17290060-Table2
Homo sapiens, Harmonizome dataset GeneSigDB Published Gene Signatures

Study: PMID:17290060
Link: http://genesigdb.org/genesigdb/signaturedetail.jsp?signatureId=17290060-Table2
Set type: PubMedID
Association: gene-PubMedID associations by PubMedID of publication reporting gene signature
Measurement: association by data aggregation

Genes (85):
AK2 ANKRD10 ASH2L C8orf33 CACYBP CCDC47 CCN1 CCNB2 CDC5L CIAO2B CNNM3 COASY DHCR7 DNAJC9 ERGIC3 GCSH GGPS1 GNAS GNPAT H3-3B HMG20B HNRNPU HSD17B12 HSP90B1 IPO13
IQGAP1 KAT5 KAZN KLK12 LAPTM4B LIPA LMNA MAP4 MARCHF5 MBNL1 MCM4 MED13 MLXIP MSH6 MST1 MXRA5 MYO6 N4BP1 NCOA2 NDUFV1 NEU1 NFYB PAM PERP PGK1
PHIP PIP5K1C PPL PPP3CB PPP4R1 PRKCZ PSMD4 PTK7 QSOX1 RAB31 RAE1 RBX1 RCN1 RFC1 RNMT RPS20 RTN3 SETDB1 SF3A3 SNRPA SOCS5 SUSD6 TIMP2 TMEM87A TNPO1
TOR3A TPR TROAP TSPAN6 USP25 ZC2HC1A ZNF264 ZNF443 ZNF592 ZNF706
